Zancudomyces culisetae: curated Gene Ontology annotations
Source: UniProt-GOA
Evidence codes: ISS sequence or structural similarity

cytochrome-c oxidase activity (molecular function, GO:0004129)
- cox2 (Cytochrome c oxidase subunit 2): enables, ISS

mitochondrial inner membrane (cellular component, GO:0005743)
- cob (Cytochrome b): located in, ISS
- cox2: located in, ISS
